Organism: Danio rerio
Source: FishEnrichr library GO Biological Process GeneRIF
Set type: genes linked to the term through PubMed papers that mention both

Genes (11):
- wt1a (WT1 transcription factor a)
- foxc1a (forkhead box C1a)
- crb2b (crumbs cell polarity complex component 2b)
- osr1 (odd-skipped related transcription factor 1)
- brca2 (BRCA2 DNA repair associated)
- slc43a1a (solute carrier family 43 member 1a)
- cxadr (CXADR cell adhesion molecule)
- kirrel2 (kirre like nephrin family adhesion molecule 2)
- nphs1 (NPHS1 adhesion molecule, nephrin)
- hnf1ba (HNF1 homeobox Ba)
- rbpja (recombination signal binding protein for immunoglobulin kappa J region a)

Set: glomerular visceral epithelial cell differentiation (GO:0072112)
